# GO0001501 skeletal system development

Organism: Rattus norvegicus
Source: miEAA, miRWalk GO mature

microRNAs (9):
rno-miR-125a-5p rno-miR-132-3p rno-miR-133a-3p rno-miR-23b-3p rno-miR-290 rno-miR-292-5p rno-miR-29b-3p rno-miR-338-3p rno-miR-664-3p
